abnormality of the antihelix
Homo sapiens, Harmonizome dataset HPO Gene-Disease Associations

An abnormality of the antihelix. (Human Phenotype Ontology, HP_0009738)

Link: http://compbio.charite.de/hpoweb/showterm?id=HP:0009738
Set type: phenotype
Association: gene-phenotype associations by mapping disease genes to disease phenotypes
Measurement: association by data aggregation

Genes (24):
- LIG4 (DNA ligase 4)
- KAT6B (lysine acetyltransferase 6B)
- FGF10 (fibroblast growth factor 10)
- NSUN2 (NOP2/Sun RNA methyltransferase 2)
- FGFR2 (fibroblast growth factor receptor 2)
- FIG4 (FIG4 phosphoinositide 5-phosphatase)
- PAX1 (paired box 1)
- GLI2 (GLI family zinc finger 2)
- FLNA (filamin A)
- EYA1 (EYA transcriptional coactivator and phosphatase 1)
- RAB3GAP2 (RAB3 GTPase activating non-catalytic protein subunit 2)
- SALL1 (spalt like transcription factor 1)
- EVC2 (EvC ciliary complex subunit 2)
- FGFR3 (fibroblast growth factor receptor 3)
- EVC (EvC ciliary complex subunit 1)
- AP4E1 (adaptor related protein complex 4 subunit epsilon 1)
- SLC16A2 (solute carrier family 16 member 2)
- EFTUD2 (elongation factor Tu GTP binding domain containing 2)
- RAB3GAP1 (RAB3 GTPase activating protein catalytic subunit 1)
- KCTD1 (potassium channel tetramerization domain containing 1)
- RBM10 (RNA binding motif protein 10)
- SEMA3E (semaphorin 3E)
- FOXG1 (forkhead box G1)
- CHD7 (chromodomain helicase DNA binding protein 7)
